# DNA (cytosine-5-)-methyltransferase activity, acting on CpG substrates

Organism: Danio rerio
Source: Gene Ontology annotations
Aspect: molecular function
Evidence codes: IBA biological aspect of ancestor; IMP mutant phenotype

Catalysis of the reaction: S-adenosyl-L-methionine + CpG (in DNA) = S-adenosyl-L-homocysteine + 5-MeCpG (in DNA).

Genes annotated directly (2):
- dnmt1 (DNA methyltransferase 1): enables, IMP (has input cebpa) PMID:25886310; IMP PMID:32585597
- dnmt3ba (DNA methyltransferase 3 beta, duplicate a): enables, IBA

Identifier: GO:0051718
Parent terms: is a DNA (cytosine-5-)-methyltransferase activity
